# hereditary spastic paraplegia 26

Organism: Danio rerio
Source: Alliance of Genome Resources disease annotations
Evidence codes: IEA electronic annotation

A hereditary spastic paraplegia that has material basis in mutation in the B4GALNT1 gene on chromosome 12q13.

Associated genes (2):
- b4galnt1a (beta-1,4-N-acetyl-galactosaminyltransferase 1a): implicated via orthology, IEA based on B4GALNT1 (Hsa)
- b4galnt1b (beta-1,4-N-acetyl-galactosaminyltransferase 1b): implicated via orthology, IEA based on B4GALNT1 (Hsa)

Identifier: DOID:0110777
Synonyms: autosomal recessive spastic paraplegia 26; autosomal recessive spastic paraplegia type 26; B4GALNT1-RELATED CONDITION; GM2 synthase deficiency; SPG26
Parent terms: is a autosomal recessive disease; is a hereditary spastic paraplegia
